RORC (RAR related orphan receptor C)
Homo sapiens, ChEA3 tissue library, osteoblast

Content: genes co-expressed with the factor in samples of this tissue

Co-expressed genes (300):
TMC2, FCRL5, FBXO15, KCNV1, FGF13, C4BPB, DIPK2B, AC008072.1, ABO, RP11-749H20.3, ZBP1, EYS, IGFL4, ERVW-1, ANKRD36BP2, CTCFL, CFAP69, NDUFB9P1, ASB4, RP11-124L9.2, INSL6, ZNF670-ZNF695, CAPS2, RP11-1023L17.2, EFCAB12,
FAM47E, IQCF3, SERPINA10, ACSM2A, PATE4, ZNF429, AKR1B15, EFCAB3, CD6, SULT1C5P, ZNF385C, CCDC169, YBX1P7, ADH4, ASPA, GALR1, ZNF483, RP11-455G16.1, PDE6A, CHP2, CCL16, NCMAP, TAC4, ANXA13, NPAP1,
APOL4, GOLGA2P5, SMAD2, ARHGAP15, HTN1, TPH2, RP11-346C16.6, SLC22A25, ZNF430, SLC28A2, IGSF6, SPATA6L, ADAM32, ITK, GTF2IP7, STK33, TMPRSS4, ZNF562, USP8, CSMD3, RDH16, DNAJC19P6, HMGN1P12, HTRA4, RP11-452D2.2,
TEX9, CCDC122, ZNF19, FER1L5, ALOX12P2, ZNF471, RP11-386I23.1, CYB5R4, MEGF11, TRAPPC3L, C10orf53, MYLK3, POTEC, ZNF611, FYB2, GADL1, GUSBP2, CTD-2311M21.2, STK31, B4GALNT2, KIAA2012, ZNF675, CCDC30, MPV17L, INMT,
NRSN1, ADGRF1, DNM1P51, ANKLE1, KLRD1, MYORG, CIAO2AP1, AL023806.1, RP11-719K4.7, LILRB4, TOGARAM2, ZNF268, NOPCHAP1, UNC80, CYP46A1, F2RL3, LECT2, RP5-1063M23.3, COX5BP3, RP11-526A4.1, TMEM236, OLA1P3, REL, RPAP2, RP11-467I20.4,
ZNF233, TBC1D32, DELEC1, RGSL1, ZNF382, ANKRD20A19P, ACOXL, SLFN12L, HELB, ZNF26, KCNE1, HMGB1P23, SFT2D2, ATP9B, EPPIN, FAM186A, RP1-76C18.1, HCAR1, CCDC125, AGO3, ACSM3, CATSPERB, RP11-98J23.1, PPP5D1P, PLEKHD1,
TCEANC, RBPMSLP, LRRC74B, ATP10B, PDE12, RP11-9J18.1, ZBTB3, CFAP221, PRDM7, FRK, FAM228B, PIK3C2G, CTD-2554C21.2, OTUD4P1, ZNF546, AL596220.1, ACSM2B, ONECUT3, AP3B2, ODF2L, AP002962.1, ZNF431, RP11-188P8.3, SIGLEC8, ZNF426,
SNX29P2, SLC25A39P1, RP11-226E21.4, ZDHHC15, CTD-2110K23.1, RP11-169L17.3, DCDC1, CFTR, LCLAT1, OR7D2, FTO, NXNL2, ZNF571, SLC1A6, HLA-DQA1, RP11-384L8.2, RP4-682E18.1, GRHL2, AC109344.1, FAM135B, TTC16, ZNF766, LHFPL5, AC084290.2, ECT2L,
PLIN5, ZNF383, SLC60A2, RGR, ADGRD2, CFAP107, PCBD2, RP11-646I6.3, MGAT4C, MRPS21P7, RP11-823P9.3, ZNF445, ADGRE2, ZNF124, ZNF765, SEC14L6, UGT1A1, ZNF891, MTRFR, ZNF200, ATXN3, RP11-484L7.1, AL365202.1, SLC24A2, POU5F2,
HTN3, ZNF519, ADGRG2, SCML4, IBA57, SYCP1, MRPS17P1, GSTO2, UNC13C, TTC7B, MARCKSL1P2, ABCB5, FABP5P5, MCCD1, AC011242.5, UTS2B, CTD-2017C7.3, PTPN7, HNRNPA1P54, H2BC15, ZNF844, ELOA3P, NEDD4, INTU, TMEM213,
RP3-492P14.2, LSM3P2, SCAI, SLC6A2, LINC02898, EML6, RP11-475E11.2, H2BC7, ZNF527, ABCC13, ACAP1, SLC14A2, PRDM14, NOX5, AGO1, ZNF568, MYO15A, ACSBG1, IGKV1-33, RP11-116O11.2, NWD1, ATP5MGL, KIR3DX1, ZNF829, NCKAP1L,
HYKK, CLN5, FAM9C, BAZ2B, RABGAP1L, RP11-320P11.1, FAM227B, ESCO1, LST1, NUGGC, CYP3A5, RPS2P44, PPEF2, DPY19L2P2, UBE2Q2P2, MYH7B, SPATA17, WDPCP, ETFBKMT, IYD, C12orf76, DIP2C-AS1, OFD1P17, DYNAP, RP11-14J16.1
